Organism: Homo sapiens
Source: Harmonizome dataset DISEASES Text-mining Gene-Disease Association Evidence Scores 2025
Set type: disease
Association: gene-disease associations from automated text-mining of biomedical literature
Measurement: association by text-mining

Genes (87):
EGFR, BRAF, ERBB4, ERBB2, KRAS, ERBB3, ALK, GPT, ROS1, RET, NF1, CD274, NRAS, EGF, CYP3A4, PIK3CA, MET, DSG3, NTRK1, MTOR, AKT1, FGFR1, GINS2, MAP2K1, KDR,
PIK3CD, PIK3CG, KIT, PIK3CB, PDCD1, DSG1, HTN3, TGFA, HGF, PPIG, EREG, OLAH, CEACAM5, AXL, CTLA4, ABCG2, FGFR2, FGFR3, STAT3, CKMT2, CKMT1B, TNF, CKB, CKM, TP53,
EML4, ALB, CD8A, GPT2, KIAA1549, DST, CYP2D6, COL17A1, CCDC6, HRAS, UNC119, NRG1, CD4, SLC39A4, AREG, FLT1, PTEN, PPL, CYP3A5, BTC, KIF5B, IL36RN, PIK3C3, PIK3C2A, FLT3,
IGF1R, BTK, SQLE, ABL1, CRP, IL6, TACC3, CYP51A1, PDGFRB, RAF1, CDKN2A, CD1E

Gene set: Paronychia
Paronychia is a nail infectious disease where there is an often-tender bacterial or fungal hand infection or foot infection due to either bacteria or fungus (Candida albicans) where the nail and skin meet at the side or the base of a finger or toe nail. The infection can start suddenly (acute paronychia) or gradually (chronic paronychia). Puss is usually present, along with gradual thickening and browning discoloration of the nail plate. (Human Disease Ontology, DOID_13117)
